# ray 9

Organism: Caenorhabditis elegans
Source: WormBase anatomy annotations

male sensory organ, most posterior.

Genes expressed here (4):
- efhc-1 (DM10 domain-containing protein): partial, WBPaper00056339
- lgc-35 (Gamma-aminobutyric acid receptor subunit beta): WBPaper00046442
- smp-1 (Sema domain-containing protein;Semaphorin-1A): WBPaper00013415
- smp-2 (Sema domain-containing protein): WBPaper00013415

Further genes annotated to more specific terms (64):
- mab-7 (Protein male abnormal 7)
- ldb-1 (LIM domain-binding protein 1;LIM interaction domain-containing protein)
- unc-46 (Lysosome-associated membrane glycoprotein 5)
- srw-140 (G-protein coupled receptors family 1 profile domain-containing protein)
- cwp-2 (uncharacterized protein)
- ten-1 (EGF-like domain-containing protein;Teneurin-1;Tox-GHH domain-containing protein)
- dmd-3 (Doublesex- and mab-3-related transcription factor dmd-3)
- cat-2 (Biopterin-dependent aromatic amino acid hydroxylase family profile domain-containing protein;Tyrosine 3-monooxygenase)
- bbs-2 (BBSome complex member bbs-2)
- nphp-1 (Nephrocystin-1-like protein)
- tbb-4 (Tubulin beta-4 chain)
- mab-21 (Protein male abnormal 21)
- egl-46 (Transcription factor egl-46)
- rcan-1 (Calcipressin-like protein)
- pkd-2 (Polycystin-2)
- lov-1 (Location of vulva defective 1)
- mab-23 (DM domain-containing protein mab-23)
- arl-13 (ADP-ribosylation factor-like protein 13B)
- eff-1 (Protein kinase domain-containing protein)
- cwp-4 (Coexpressed With Polycystins)
- mec-6 (Mechanosensory abnormality protein 6)
- flp-19 (WANQVRF-amide)
- twk-9 (Potassium channel domain-containing protein;TWiK family of potassium channels protein 9)
- eat-4 (Major facilitator superfamily (MFS) profile domain-containing protein;putative vesicular glutamate transporter eat-4)
- aptf-4 (Transcription factor aptf-4)
- arl-6 (ADP-ribosylation factor-like protein 6)
- cwp-5 (Coexpressed With Polycystins)
- ces-2 (Transcription factor ces-2)
- osm-5 (Intraflagellar transport protein 88 homolog)
- eat-20 (Abnormal pharyngeal pumping eat-20)
- srd-1 (Serpentine receptor class delta-1)
- ins-2 (putative insulin-like peptide beta-type 2)
- bbs-8 (Tetratricopeptide repeat protein 8)
- klp-6 (Kinesin-like protein)
- bbs-5 (BBSome complex member bbs-5)
- ida-1 (Receptor-type tyrosine-protein phosphatase-like ida-1)
- stam-1 (Signal transducing adapter molecule 1)
- unc-103 (Cyclic nucleotide-binding domain-containing protein;Potassium voltage-gated channel unc-103)
- atp-2 (ATP synthase subunit beta, mitochondrial)
- cwp-3 (Coexpressed With Polycystins)
- osm-12 (BBSome complex member bbs-7)
- nhr-22 (Nuclear hormone receptor family member nhr-22)
- bbs-1 (BBSome complex member BBS1)
- che-13 (Intraflagellar transport protein che-13)
- osm-9 (Ion transport domain-containing protein)
- ceh-13 (Homeobox protein ceh-13)
- hlh-10 (Helix-loop-helix protein 10)
- unc-18 (Acetylcholine regulator unc-18)
- mab-20 (Semaphorin-2A)
- AH6.3 (uncharacterized protein)
- ceh-48 (One cut domain family member)
- cwp-1 (uncharacterized protein)
- sin-3 (Paired amphipathic helix protein sin-3)
- mab-3 (Protein male abnormal 3)
- unc-130 (Forkhead box protein unc-130)
- egl-2 (Potassium voltage-gated channel protein eag)
- chn-1 (E3 ubiquitin-protein ligase CHIP)
- ram-5 (ZP domain-containing protein)
- hsp-43 (SHSP domain-containing protein)
- sop-3 (Mediator complex subunit 1;Mediator of RNA polymerase II transcription subunit 1.1)
- nphp-4 (uncharacterized protein)
- che-2 (WD_REPEATS_REGION domain-containing protein)
- bas-1 (Aromatic-L-amino-acid decarboxylase)
- gly-2 (Alpha-1,6-mannosylglycoprotein 6-beta-N-acetylglucosaminyltransferase)

Identifier: WBbt:0006954
Parent terms: is a ray
Child terms with annotated genes: ray 9 left (65); ray 9 right (65)
